# Diffuse mesangial sclerosis

Organism: Homo sapiens
Source: Human Phenotype Ontology gene annotations

Thickening and scarring (sclerosis) of the mesangium (a structure in the glomerulus). The sclerosis affects a large portion of the mesangium across multiple glomeruli. Histologic features include an increase in the mesangial matrix, thickened glomerular basement membrane, tubular casts, and interstitial inflammation. Diffuse mesangial sclerosis presents with nephrotic syndrome at birth or within the first year of life. Glomeruli are small and condensed in appearance, with early lesions showing increased loose mesangial collagen that progress to sclerosis with dense collagen without hypercellularity. Podocytes do not show hyperplasia but may be immature and cobblestone-like. Electron microscopy shows extensive foot process effacement without deposits, but increased collagen within mesangial areas.

Genes with this phenotype in their diseases (42):
- ACTN4 (actinin alpha 4): Hereditary steroid-resistant nephrotic syndrome (ORPHA:656, occasional)
- ADA (adenosine deaminase): severe combined immunodeficiency, autosomal recessive, T cell-negative, B cell-negative, NK cell-negative, due to adenosine deaminase deficiency (OMIM:102700)
- ANKFY1 (ankyrin repeat and FYVE domain containing 1): Hereditary steroid-resistant nephrotic syndrome (ORPHA:656, occasional)
- ANLN (anillin, actin binding protein): Hereditary steroid-resistant nephrotic syndrome (ORPHA:656, occasional)
- APOL1 (apolipoprotein L1): Hereditary steroid-resistant nephrotic syndrome (ORPHA:656, occasional)
- ARHGAP24 (Rho GTPase activating protein 24): Hereditary steroid-resistant nephrotic syndrome (ORPHA:656, occasional)
- ARHGDIA (Rho GDP dissociation inhibitor alpha): nephrotic syndrome, type 8 (OMIM:615244, 1/1); Hereditary steroid-resistant nephrotic syndrome (ORPHA:656, occasional)
- AVIL (advillin): nephrotic syndrome, type 21 (OMIM:618594, 2/2); Hereditary steroid-resistant nephrotic syndrome (ORPHA:656, occasional)
- CD2AP (CD2 associated protein): Hereditary steroid-resistant nephrotic syndrome (ORPHA:656, occasional)
- COL4A3 (collagen type IV alpha 3 chain): Hereditary steroid-resistant nephrotic syndrome (ORPHA:656, occasional)
- COQ6 (coenzyme Q6, monooxygenase): familial steroid-resistant nephrotic syndrome with sensorineural deafness (OMIM:614650, 1/8)
- COQ8B (coenzyme Q8B): Hereditary steroid-resistant nephrotic syndrome (ORPHA:656, occasional)
- CRB2 (crumbs cell polarity complex component 2): Hereditary steroid-resistant nephrotic syndrome (ORPHA:656, occasional)
- DAAM2 (dishevelled associated activator of morphogenesis 2): Hereditary steroid-resistant nephrotic syndrome (ORPHA:656, occasional)
- EMP2 (epithelial membrane protein 2): Hereditary steroid-resistant nephrotic syndrome (ORPHA:656, occasional)
- GAPVD1 (GTPase activating protein and VPS9 domains 1): Hereditary steroid-resistant nephrotic syndrome (ORPHA:656, occasional)
- INF2 (inverted formin 2): Hereditary steroid-resistant nephrotic syndrome (ORPHA:656, occasional)
- KANK2 (KN motif and ankyrin repeat domains 2): Hereditary steroid-resistant nephrotic syndrome (ORPHA:656, occasional)
- LAMA5 (laminin subunit alpha 5): Hereditary steroid-resistant nephrotic syndrome (ORPHA:656, occasional)
- LAMB2 (laminin subunit beta 2): LAMB2-related infantile-onset nephrotic syndrome (OMIM:614199, 1/1); Pierson syndrome (ORPHA:2670, very frequent); Pierson syndrome (OMIM:609049)
- MAGI2 (membrane associated guanylate kinase, WW and PDZ domain containing 2): Hereditary steroid-resistant nephrotic syndrome (ORPHA:656, occasional)
- MYO1E (myosin IE): Hereditary steroid-resistant nephrotic syndrome (ORPHA:656, occasional)
- NPHS1 (NPHS1 adhesion molecule, nephrin): congenital nephrotic syndrome, Finnish type (OMIM:256300); Hereditary steroid-resistant nephrotic syndrome (ORPHA:656, occasional)
- NPHS2 (NPHS2 stomatin family member, podocin): Hereditary steroid-resistant nephrotic syndrome (ORPHA:656, occasional)
- NUP107 (nucleoporin 107): nephrotic syndrome, type 11 (OMIM:616730); Galloway-Mowat syndrome 7 (OMIM:618348); Hereditary steroid-resistant nephrotic syndrome (ORPHA:656, occasional)
- NUP133 (nucleoporin 133): Hereditary steroid-resistant nephrotic syndrome (ORPHA:656, occasional)
- NUP160 (nucleoporin 160): Hereditary steroid-resistant nephrotic syndrome (ORPHA:656, occasional)
- NUP205 (nucleoporin 205): Hereditary steroid-resistant nephrotic syndrome (ORPHA:656, occasional)
- NUP37 (nucleoporin 37): Hereditary steroid-resistant nephrotic syndrome (ORPHA:656, occasional)
- NUP85 (nucleoporin 85): Hereditary steroid-resistant nephrotic syndrome (ORPHA:656, occasional)
- NUP93 (nucleoporin 93): nephrotic syndrome, type 12 (OMIM:616892); Hereditary steroid-resistant nephrotic syndrome (ORPHA:656, occasional)
- OSGEP (O-sialoglycoprotein endopeptidase): Galloway-Mowat syndrome 3 (OMIM:617729)
- PAX2 (paired box 2): Hereditary steroid-resistant nephrotic syndrome (ORPHA:656, occasional)
- PLCE1 (phospholipase C epsilon 1): nephrotic syndrome, type 3 (OMIM:610725, 8/10); Hereditary steroid-resistant nephrotic syndrome (ORPHA:656, occasional)
- PTPRO (protein tyrosine phosphatase receptor type O): Hereditary steroid-resistant nephrotic syndrome (ORPHA:656, occasional)
- SGPL1 (sphingosine-1-phosphate lyase 1): nephrotic syndrome 14 (OMIM:617575)
- TBC1D8B (TBC1 domain family member 8B): Hereditary steroid-resistant nephrotic syndrome (ORPHA:656, occasional)
- TP53RK (TP53 regulating kinase): Galloway-Mowat syndrome 4 (OMIM:617730, 1/4)
- TRPC6 (transient receptor potential cation channel subfamily C member 6): Hereditary steroid-resistant nephrotic syndrome (ORPHA:656, occasional)
- WDR73 (WD repeat domain 73): Galloway-Mowat syndrome 1 (OMIM:251300)
- WT1 (WT1 transcription factor): nephrotic syndrome type 4 (OMIM:256370, 20/20); Denys-Drash syndrome (OMIM:194080); Hereditary steroid-resistant nephrotic syndrome (ORPHA:656, occasional)
- YRDC (yrdC N6-threonylcarbamoyltransferase domain containing): Galloway-Mowat syndrome 10 (OMIM:619609, 2/2)

Identifier: HP:0001967
Synonyms: Diffuse mesangial sclerosis glomerulopathy; Mesangial sclerosis
Parent terms: is a Abnormal glomerular mesangium morphology
